Insulin-Like Growth Factor I Deficiency
Homo sapiens, Rat Genome Database disease ontology annotations

Identifier: DOID:9006877
Synonyms: Growth Retardation with Sensorineural Deafness and Mental Retardation; IGF1 Deficiency; IGF1-RELATED CONDITION
Parent terms: is a sensorineural hearing loss; is a Growth Disorders
Evidence codes: EXP inferred from experiment; IAGP association of genotype and phenotype

Genes annotated directly (1):
- IGF1 (insulin like growth factor 1): EXP from CTD; IAGP from ClinVar; IAGP from OMIM
